Life stage: 367 min post first-cleavage Ce
Species: Caenorhabditis elegans
Database: WormBase development annotations
Description: The time period encompassing the 367th minute post first cleavage at 20 Centigrade with respect to Sulston's lineage tree.
Identifier: WBls:0000478
Parent terms: is a occurrent; is a C. elegans life stage occurring during bean embryo; part of bean embryo Ce

Genes expressed at this stage: WBPaper00040986 (56):
- R144.3 (C2H2-type domain-containing protein)
- madf-10 (MADF domain-containing protein)
- eor-1 (C2H2-type domain-containing protein;Zinc finger protein)
- fkh-4 (Forkhead box protein fkh-4)
- ceh-21 (Homeobox protein ceh-21)
- ceh-16 (Homeobox protein engrailed-like ceh-16)
- lsy-27 (Zinc finger protein lsy-27)
- egl-5 (Homeobox protein egl-5)
- lin-39 (Homeobox protein lin-39)
- rbm-26 (C3H1-type domain-containing protein;RRM domain-containing protein)
- myrf-2 (Myelin regulatory factor homolog 2, N-terminal)
- lin-26 (Transcription factor lin-26)
- cep-1 (Transcription factor cep-1)
- cdc-5L (Cell division cycle 5-like protein)
- ceh-43 (Homeobox domain-containing protein;Homeobox protein ceh-43)
- rad-54.L2 (Helicase ARIP4;Helicase ATP-binding domain-containing protein)
- dhhc-10 (Palmitoyltransferase)
- mnm-2 (Zinc finger protein mnm-2)
- ama-1 (DNA-directed RNA polymerase II subunit RPB1)
- nhr-171 (Nuclear receptor domain-containing protein)
- C25D7.10 (TPT domain-containing protein)
- tps-2 (Alpha,alpha-trehalose-phosphate synthase;Trehalose-6-phosphate phosphatase C-terminal domain-containing protein)
- pgp-3 (Multidrug resistance protein pgp-3)
- pha-4 (Defective pharyngeal development protein 4)
- ceh-6 (Homeobox protein ceh-6)
- gadr-1 (pseudo)
- nfyb-1 (Nuclear transcription factor Y subunit nfyb-1)
- nhr-69 (Nuclear hormone receptor family member nhr-69)
- sup-37 (C2H2-type domain-containing protein)
- glp-1 (glp-1/Notch intracellular domain)
- zip-8 (bZIP transcription factor 8)
- mab-5 (Homeobox protein mab-5)
- cnd-1 (Neurogenic differentiation factor 1)
- saeg-2 (Suppressor of activated egl-4 protein 2)
- ges-1 (Gut esterase 1)
- tbx-8 (T-box transcription factor tbx-8)
- elt-1 (GATA-type domain-containing protein;Transcription factor elt-1)
- dsl-1 (Delta-like protein dsl-1)
- alr-1 (Homeobox ARX homolog alr-1)
- moe-3 (CCCH-type zinc finger protein moe-3)
- sdz-28 (BTB domain-containing protein)
- unc-130 (Forkhead box protein unc-130)
- die-1 (C2H2-type domain-containing protein)
- swsn-7 (ARID domain-containing protein;SWI/SNF chromatin remodeling complex subunit swsn-7)
- pal-1 (Homeobox protein pal-1)
- C50F7.5 (Basic proline-rich protein)
- nhr-23 (Nuclear hormone receptor family member nhr-23)
- nhr-68 (NR LBD domain-containing protein;Nuclear hormone receptor family member nhr-68)
- ttx-3 (LIM/homeobox protein ttx-3)
- nhr-25 (Nuclear hormone receptor family member nhr-25)
- ceh-41 (Homeobox domain-containing protein)
- F21D5.9 (C2H2-type domain-containing protein)
- egl-27 (Egg-laying defective protein 27;GATA-type domain-containing protein)
- attf-4 (AT hook-containing protein attf-4)
- elt-6 (Transcription factor elt-6)
- nhr-49 (NR LBD domain-containing protein;Nuclear hormone receptor family member nhr-49)
